USF2_ENCODE
Homo sapiens, Enrichr library ENCODE and ChEA Consensus TFs from ChIP-X

Set type: target genes near binding peaks of a transcription factor in ChIP experiments

Genes (965):
AARS1, AATF, ABCB6, ABHD17B, ACAP2, ACOX1, ACSF2, ACTG1, ACY1, ADAM10, ADAMTS6, ADAR, ADCK1, ADI1, ADNP, ADNP2, AFF4, AFG1L, AGTRAP, AHCYL2, AIMP2, AKAP1, AKAP10, AKAP11, AKR7A2,
AKT1S1, ALDH3A2, ALDH6A1, ALG1, AMDHD2, AMMECR1L, ANAPC13, ANKHD1, ANKRD10, ANKRD12, ANKRD13A, ANLN, ANXA6, AP1AR, AP1S2, AP3D1, AP4M1, AP5Z1, APEX1, ARAP1, ARFGEF2, ARHGAP1, ARHGAP12, ARHGAP45, ARHGDIA,
ARL2, ARL3, ARMC9, ARMCX3, ARPC5, ARRDC3, ASPSCR1, ASXL2, ATF1, ATF2, ATF4, ATF6B, ATG14, ATG2B, ATG3, ATG5, ATIC, ATL2, ATM, ATOSA, ATOSB, ATP5MC1, ATP5PB, ATP6V0B, ATP6V0C,
ATP6V0D1, ATP6V0E1, ATP6V1A, ATP6V1B2, ATP6V1C1, ATP6V1D, ATP6V1E1, ATP6V1F, ATP6V1G1, ATP6V1H, ATP7A, ATPAF2, ATRAID, ATXN3, AVL9, AVPI1, B3GALT6, B3GAT3, B3GNT9, BAX, BBC3, BCAS3, BCL7C, BHLHE40, BLM,
BLOC1S1, BLOC1S3, BMP2K, BNIP3L, BPTF, BSG, BTBD7, BTF3L4, CACUL1, CALR, CAMKK1, CAMTA1, CANX, CAPN10, CAPN7, CATSPERD, CBX6, CC2D1B, CCAR1, CCDC126, CCDC167, CCDC61, CCDC9, CCNG2, CCNT1,
CCNYL1, CD164, CDIP1, CDK20, CDK4, CDK7, CDV3, CENPP, CEP120, CEP162, CEP57, CEP63, CEP95, CETN3, CFDP1, CFL1, CFL2, CHAF1A, CHCHD3, CHEK2, CHM, CIAO1, CIPC, CISD2, CLCN6,
CLCN7, CLK4, CLN3, CLTC, CLUH, CMIP, CNDP2, CNOT4, CNPPD1, CNPY2, CNPY3, COA7, COMMD10, COMMD3, COMMD4, COMMD8, COMMD9, COMTD1, COPRS, COPS7A, COPZ1, COQ4, COQ8A, CORO7, COX5A,
CPEB4, CPT1A, CREBRF, CSTB, CTDP1, CTNS, CTSA, CTSB, CTSD, CUL3, CUL5, CUTA, CYTH3, DACT3, DAZAP2, DBF4, DBI, DBP, DCAF11, DCAF13, DCTN4, DDIT3, DDX39A, DDX3X, DDX5,
DDX55, DENND6A, DEPDC1, DEPDC1B, DEPDC7, DERL1, DHPS, DHX35, DHX40, DHX9, DIP2B, DLEU2, DLG1, DNAAF1, DNAAF19, DNAJB11, DNAJB9, DNAJC13, DNAJC16, DNAJC8, DNPH1, DOHH, DOLK, DPAGT1, DPH1,
DPM2, DPP7, DRC3, DUSP1, DUSP3, DUSP7, DVL2, DYM, DYRK1A, EARS2, EEF2, EFTUD2, EGLN2, EIF1, EIF1B, EIF2S1, EIF3A, EIF3F, EIF3K, EIF4A1, EIF4B, EIF4E, EIF4G1, EIF5A2, ELK1,
EME1, EML4, ENOPH1, EPB41, EPG5, EXOC1, FAABTP, FADD, FAF1, FAHD1, FAM168B, FAM76A, FAM76B, FASN, FBXL2, FBXL5, FBXO25, FBXO33, FBXW4, FDX2, FEN1, FKBP5, FLCN, FLII, FMR1,
FNIP1, FOXM1, FOXP4, FOXRED2, FUBP3, FUCA2, G6PC3, GAA, GABARAP, GALNS, GALT, GAPDH, GATB, GDI2, GET3, GET4, GGA2, GID4, GIGYF2, GIPC1, GIT2, GLA, GLB1, GLS, GLYR1,
GMFB, GNA13, GNB2, GNL3L, GNPDA1, GNPTG, GNS, GOLGA2, GPATCH3, GPSM2, GPX1, GRN, GTF2A1, GTF2H1, GTF2H5, GTPBP2, GUSB, GYG1, H2AZ1, HACL2, HAGH, HBP1, HCFC1R1, HCFC2, HDAC5,
HDLBP, HECTD3, HELQ, HERPUD1, HERPUD2, HEXA, HIF1A, HIVEP1, HMGCL, HMGN1, HMGN2, HMOX1, HNRNPA3, HNRNPD, HNRNPDL, HNRNPH2, HNRNPM, HNRNPUL1, HOGA1, HOOK2, HOXC10, HPS1, HPS3, HPS5, HS1BP3,
HSCB, HSDL1, HSF2, HSPA9, HSPBAP1, IER5, IGF2R, ILF3, IMP4, INSIG1, INTS6, INTU, IP6K1, IPO7, IRF9, KANSL1L, KAT5, KAT6A, KAT7, KBTBD2, KCTD5, KDM3A, KDM4B, KDM6A, KHDRBS1,
KHK, KHSRP, KIAA0513, KIAA0586, KIDINS220, KIF2A, KLC4, KLF11, KLF16, KLHL22, KLHL24, KLHL28, KPNB1, LACTB2, LAMP1, LAMTOR1, LAMTOR3, LAMTOR4, LAMTOR5, LAP3, LAPTM4A, LATS2, LCORL, LDHA, LIG3,
LIN52, LIN54, LMLN, LMNB1, LMTK2, LNPK, LONP1, LPIN2, LRP8, LRPPRC, LRRC58, LZTFL1, LZTS2, MAFG, MAN1B1, MAP1LC3B, MAP4K1, MAP4K3, MAPK3, MAPRE1, MARCHF8, MARF1, MAX, MAZ, MBD5,
MBD6, MBTD1, MCCC1, MCCC2, MCM2, MCM7, MCOLN1, MCRIP1, MCUR1, MED13, MED13L, MED28, MEGF9, MEPCE, METAP1D, MEX3D, MFSD1, MFSD11, MICU1, MIEF2, MIEN1, MINDY2, MIR148A, MIR484, MIR762,
MIRLET7I, MKNK1, MLX, MLXIP, MMS19, MNT, MORC2, MPV17, MRM1, MRPL2, MRPL27, MRPL36, MRPL41, MRPL55, MRPS18C, MRRF, MSTO1, MTCH1, MTCH2, MTDH, MTERF3, MTFP1, MTHFR, MXD4, MYL12A,
MYO9A, NAA40, NAA50, NACC1, NADK, NAGLU, NAGPA, NANP, NAPA, NARF, NAT10, NDUFA7, NEAT1, NEU1, NEURL2, NFATC3, NFKBIB, NFX1, NIT1, NME1, NME2, NMNAT3, NNT, NOL8, NPAT,
NPM1, NPTN, NR1D1, NR1D2, NR3C2, NR6A1, NRBF2, NRDC, NSMCE2, NUCLEOLIN, NUDCD3, NUDT9, NUP188, NUP54, ODAD3, OGDHL, OGFOD2, ORAI2, ORC4, ORC6, OSBPL1A, OSBPL2, OSBPL8, OSER1, OSGEP,
OSTM1, OTUD1, OTUD3, PA2G4, PAK1IP1, PANK3, PATL1, PBXIP1, PC, PCBP1, PCED1A, PCGF2, PCM1, PDCD6IP, PDP2, PECR, PELP1, PEPD, PER1, PES1, PET117, PFDN2, PGP, PGPEP1, PGRMC2,
PHC3, PHF20, PHF20L1, PI4K2A, PI4KA, PIAS2, PIAS4, PICALM, PIGP, PIP4K2C, PIP4P1, PIP5K1A, PITX3, PKN1, PKN2, PKNOX1, PLA2G12A, PLA2G6, PLBD2, PLD3, PLEKHH3, PLIN2, PMM2, PMS2, PNISR,
PNPLA7, PNPO, POGLUT1, POLDIP2, POLH, POLR1G, POLR3A, POLR3C, POP1, PPA1, PPP1R13L, PPP1R27, PPP3R1, PPRC1, PPT1, PRDX4, PRELID1, PRKCE, PRKCSH, PRMT3, PRPF3, PRPF39, PRPSAP2, PRRC2C, PSAP,
PSMB10, PSMB3, PSMD9, PSME3, PSME3IP1, PTBP1, PTCH1, PTDSS1, PTEN, PTGES2, PTMA, PTP4A2, PTPDC1, PTPRS, PUS1, PYCR2, QKI, QSOX2, QTRT1, RAB11FIP1, RAB21, RAB24, RAB31, RAB3GAP2, RAB3IL1,
RAB40C, RAB5A, RABEP1, RAD50, RAD9A, RALBP1, RALGDS, RANBP2, RAPGEF3, RBBP4, RBBP6, RBM15, RBM15B, RBM18, RBM19, RBM3, RC3H2, RCAN1, RCBTB1, RCHY1, RELB, RETREG2, REV1, RFESD, RGL2,
RHEBL1, RHNO1, RHOA, RIDA, RMND1, RNASEK, RNF115, RNF146, RNF181, RNF185, RNF19B, RNFT2, RNH1, RPA1, RPL13A, RPL19, RPL23, RPP38, RPS28, RPS6KA5, RPUSD4, RRAGC, RREB1, RSPRY1, RTN4,
RUFY1, SACK1G, SAE1, SARS1, SC5D, SCAMP3, SCAP, SCARB2, SCLY, SCYL1, SDF4, SEC11C, SEC23IP, SEC24A, SEH1L, SEPHS2, SEPTIN2, SERAC1, SFXN2, SGO1, SGSH, SGTA, SHMT1, SHPK, SIK3,
SIRAL1, SIRT1, SIRT2, SKAP2, SLC12A7, SLC16A1, SLC16A13, SLC20A1, SLC25A10, SLC25A32, SLC25A33, SLC25A36, SLC25A40, SLC25A44, SLC25A46, SLC25A51, SLC26A11, SLC26A2, SLC33A1, SLC33A2, SLC35A5, SLC35B2, SLC35B4, SLC35E3, SLC35F6,
SLC35H1, SLC36A1, SLC37A3, SLC38A2, SLC38A7, SLC39A11, SLC39A8, SLC49A4, SLC5A6, SLC61A1, SLC66A1, SLF2, SLMAP, SMAD7, SMC3, SMCR8, SMIM11, SMNDC1, SMYD4, SNAI1, SNAP29, SNAPC5, SNIP1, SNORA21, SNORA64,
SNORA70, SNORD104, SNRNP25, SNRPA, SNX2, SNX30, SNX8, SOCS2, SOCS5, SPCS2, SPG11, SPNS1, SPPL3, SPRED1, SPRYD4, SRFBP1, SRM, SRSF2, SRSF3, SSR1, ST13, ST3GAL5, ST6GALNAC3, STK17B, STK4,
STMN1, STT3A, STT3B, STX4, STX6, SUB1, SUMF1, SUMO3, SUPT16H, SUPT3H, SUPV3L1, SWI5, SWSAP1, SYNRG, TADA1, TAF6L, TAF8, TASP1, TATDN2, TBC1D13, TBC1D15, TBC1D17, TBC1D20, TBC1D5, TBCCD1,
TBCEL, TBK1, TBL2, TCEAL8, TCERG1, TCN2, TCTA, TDG, TEC, TEF, TEN1, TESK2, TEX10, TFAP4, THAP6, THOC6, THRAP3, THUMPD2, THUMPD3, TIMM44, TIMM8A, TIMM9, TLE6, TMC8, TMED10,
TMEM126A, TMEM126B, TMEM127, TMEM131, TMEM147, TMEM14C, TMEM169, TMEM185B, TMEM186, TMEM192, TMEM258, TMPPE, TNFAIP3, TNK2, TNPO2, TOGARAM1, TOM1, TOM1L2, TOMM20, TOP3A, TOPORS, TOR4A, TP53INP1, TPP1, TPP2,
TRAPPC2L, TRAPPC6A, TRAPPC8, TRIM25, TRIM37, TRMT1, TRPM7, TRUB2, TSC1, TSLIG1, TSR2, TSR3, TTC3, TTLL11, TUG1, TXLNG, TXNDC12, U2AF2, U2SURP, UBAP2, UBAP2L, UBE2B, UBE2Q1, UBE4B, UBFD1,
UBN1, UBTD1, UBXN1, UBXN4, UBXN6, UFSP1, UNG, UQCC2, UQCC5, URGCP, UROD, USO1, USP15, USP2, USP28, USP31, USP32, USP36, USP9X, UTP18, UTP20, UVRAG, UVSSA, VAC14, VAPA,
VAT1, VGF, VMA12, VMA21, VMA22, VPS11, VPS16, VPS18, VPS26A, VPS26C, VPS33A, VPS35, VPS37B, VPS37C, VPS41, VPS50, VPS8, WASHC4, WASHC5, WBP2, WDR19, WDR4, WDR43, WDR62, WDR77,
WDR81, WDSUB1, WEE1, WIPI1, WSB1, WWP2, XPNPEP3, XPO1, XPO5, XRN2, XRRA1, XYLB, YAF2, YBX1, YPEL5, YTHDF1, ZBTB1, ZBTB2, ZBTB24, ZBTB25, ZBTB40, ZC3H10, ZC3H11A, ZC3H4, ZCCHC7,
ZCWPW1, ZFP91, ZFYVE26, ZNF207, ZNF292, ZNF318, ZNF367, ZNF408, ZNF507, ZNF512, ZNF526, ZNF800, ZNRF2, ZSWIM4, ZZZ3
